Organism: Saccharomyces cerevisiae S288C
Source: Alliance of Genome Resources disease annotations
Evidence codes: IEA electronic annotation

Associated genes (11):
- FOL2 (GTP cyclohydrolase I): marker via orthology, IEA based on Gch1 (Rno)
- FUS3 (mitogen-activated serine/threonine-protein kinase FUS3): implicated via orthology, IEA based on Mapk1 (Rno)
- HMX1 (Hmx1p): implicated via orthology, IEA based on Hmox1 (Rno)
- HSC82 (Hsp90 family chaperone HSC82): marker via orthology, IEA based on Hsp90aa1 (Rno)
- HSP82 (Hsp90 family chaperone HSP82): marker via orthology, IEA based on Hsp90aa1 (Rno)
- KSS1 (mitogen-activated serine/threonine-protein kinase KSS1): implicated via orthology, IEA based on Mapk1 (Rno)
- PEP4 (proteinase A): implicated via orthology, IEA based on REN (Hsa)
- PKC1 (protein kinase C): marker via orthology, IEA based on PRKCD (Hsa)
- TEP1 (putative phosphatidylinositol-3,4,5-trisphosphate 3-phosphatase): implicated via orthology, IEA based on Pten (Rno)
- TOR1 (phosphatidylinositol kinase-related protein kinase TOR1): implicated via orthology, IEA based on Mtor (Rno)
- TOR2 (phosphatidylinositol kinase-related protein kinase TOR2): implicated via orthology, IEA based on Mtor (Rno)

Disease: portal hypertension
Abnormal increase of resistance to blood flow within the hepatic PORTAL SYSTEM, frequently seen in LIVER CIRRHOSIS and conditions with obstruction of the PORTAL VEIN.
Identifier: DOID:10762
Synonyms: Cruveilhier Baumgarten Syndrome; NCPH
Parent terms: is a hepatic vascular disease
